Organism: Schizosaccharomyces pombe
Source: PomBase single-locus phenotype annotations

Genes whose perturbation gives this phenotype (2):
- clr4 (histone lysine H3-K9 methyltransferase (Suv39) Clr4): clr4-IDR-Mut3 (amino_acid_mutation, Not assayed or wild type, Electrophoretic mobility shift assay data) PMID:40923761; clr4-KMT (partial_amino_acid_deletion, Not assayed or wild type, Electrophoretic mobility shift assay data) PMID:40923761
- pdp1 (PWWP domain protein Pdp1): pdp1delta (deletion, western blot used in manual assertion) PMID:19250904

Phenotype: abolished nucleosome binding
A molecular function phenotype in which nucleosome binding by a gene product (usually a protein) in a mutant does not occur. The affected gene product may be encoded by the mutated gene, or by a different gene.
Identifier: FYPO:0004226
Synonyms: nucleosome binding abolished
Parent terms: is a abolished protein-protein interaction; is a abnormal nucleosome binding
